PDHK1
Homo sapiens, Harmonizome dataset Kinase Library Serine Threonine Kinome Atlas

pyruvate dehydrogenase kinase, isozyme 1. Pyruvate dehydrogenase (PDH) is a mitochondrial multienzyme complex that catalyzes the oxidative decarboxylation of pyruvate and is one of the major enzymes responsible for the regulation of homeostasis of carbohydrate fuels in mammals. The enzymatic activity is regulated by a phosphorylation/dephosphorylation cycle. Phosphorylation of PDH by a specific pyruvate dehydrogenase kinase (PDK) results in inactivation. Multiple alternatively spliced transcript variants have been found for this gene. [provided by RefSeq, Jun 2013] (NCBI Entrez Gene Database, 5163)

Set type: kinase
Association: substrate-kinase associations from high-thorughput phosphoproteomics data
Measurement: protein phosphorylation by PSPA

Genes (100):
- CFLAR (CASP8 and FADD like apoptosis regulator)
- LMO7 (LIM domain 7)
- RIPOR2 (RHO family interacting cell polarization regulator 2)
- NHEJ1 (non-homologous end joining factor 1)
- PPFIA3 (PPFI scaffold protein A3)
- FOXA1 (forkhead box A1)
- FOXA3 (forkhead box A3)
- PGAM2 (phosphoglycerate mutase 2)
- PALM2AKAP2 (PALM2 and AKAP2 fusion)
- ARFGAP2 (ARF GTPase activating protein 2)
- ARHGEF7 (Rho guanine nucleotide exchange factor 7)
- ARHGAP30 (Rho GTPase activating protein 30)
- EML4 (EMAP like 4)
- PGAM1 (phosphoglycerate mutase 1)
- CAMSAP3 (calmodulin regulated spectrin associated protein family member 3)
- RRP15 (ribosomal RNA processing 15 homolog)
- CDK17 (cyclin dependent kinase 17)
- PLK1 (polo like kinase 1)
- TNS1 (tensin 1)
- TDRD7 (tudor domain containing 7)
- IRS1 (insulin receptor substrate 1)
- RBM6 (RNA binding motif protein 6)
- MYCT1 (MYC target 1)
- ARHGAP11A (Rho GTPase activating protein 11A)
- PLEC (plectin)
- LURAP1 (leucine rich adaptor protein 1)
- HIVEP2 (HIVEP zinc finger 2)
- TRPA1 (transient receptor potential cation channel subfamily A member 1)
- HJURP (Holliday junction recognition protein)
- SHROOM2 (shroom family member 2)
- TRIM37 (tripartite motif containing 37)
- SF3B1 (splicing factor 3b subunit 1)
- ESCO2 (establishment of sister chromatid cohesion N-acetyltransferase 2)
- AHNAK2 (AHNAK nucleoprotein 2)
- EFNB3 (ephrin B3)
- PLG (plasminogen)
- PPM1K (protein phosphatase, Mg2+/Mn2+ dependent 1K)
- SASH1 (SAM and SH3 domain containing 1)
- HNRNPA2B1 (heterogeneous nuclear ribonucleoprotein A2/B1)
- GZF1 (GDNF inducible zinc finger protein 1)
- PLEKHO2 (pleckstrin homology domain containing O2)
- GSPT1 (G1 to S phase transition 1)
- RALGPS2 (Ral GEF with PH domain and SH3 binding motif 2)
- AFDN (afadin, adherens junction formation factor)
- CLDN3 (claudin 3)
- LCAT (lecithin-cholesterol acyltransferase)
- ANLN (anillin, actin binding protein)
- RANBP2 (RAN binding protein 2)
- PRRT3 (proline rich transmembrane protein 3)
- ELFN1 (extracellular leucine rich repeat and fibronectin type III domain containing 1)
- JPT1 (Jupiter microtubule associated homolog 1)
- TGFB1I1 (transforming growth factor beta 1 induced transcript 1)
- PHLPP1 (PH domain and leucine rich repeat protein phosphatase 1)
- DSP (desmoplakin)
- MBP (myelin basic protein)
- EPS15L1 (epidermal growth factor receptor pathway substrate 15 like 1)
- SIGIRR (single Ig and TIR domain containing)
- TMEM209 (transmembrane protein 209)
- RPL3 (ribosomal protein L3)
- JAK1 (Janus kinase 1)
- PRKD2 (protein kinase D2)
- INF2 (inverted formin 2)
- MAP7 (microtubule associated protein 7)
- SRSF11 (serine and arginine rich splicing factor 11)
- SORBS3 (sorbin and SH3 domain containing 3)
- DNPH1 (2'-deoxynucleoside 5'-phosphate N-hydrolase 1)
- DENND2D (DENN domain containing 2D)
- ANKS1A (ankyrin repeat and sterile alpha motif domain containing 1A)
- ZNF384 (zinc finger protein 384)
- DCX (doublecortin)
- RIF1 (replication timing regulatory factor 1)
- UBA1 (ubiquitin like modifier activating enzyme 1)
- PRUNE2 (prune homolog 2 with BCH domain)
- CDH17 (cadherin 17)
- CNKSR1 (connector enhancer of kinase suppressor of Ras 1)
- CNKSR2 (connector enhancer of kinase suppressor of Ras 2)
- CLASP2 (cytoplasmic linker associated protein 2)
- MED1 (mediator complex subunit 1)
- PSD4 (pleckstrin and Sec7 domain containing 4)
- R3HDM2 (R3H domain containing 2)
- TRAF4 (TNF receptor associated factor 4)
- MASTL (microtubule associated serine/threonine kinase like)
- NUMA1 (nuclear mitotic apparatus protein 1)
- EMC4 (ER membrane protein complex subunit 4)
- EPHB4 (EPH receptor B4)
- GORASP2 (golgi reassembly stacking protein 2)
- CSTF2 (cleavage stimulation factor subunit 2)
- ANXA2 (annexin A2)
- HMGB1 (high mobility group box 1)
- CNOT12 (CCR4-NOT transcription complex subunit 12)
- UBL7 (ubiquitin like 7)
- DENND4B (DENN domain containing 4B)
- GAB2 (GRB2 associated binding protein 2)
- LMNA (lamin A/C)
- INSR (insulin receptor)
- RREB1 (ras responsive element binding protein 1)
- LCP1 (lymphocyte cytosolic protein 1)
- ARL6IP6 (ARF like GTPase 6 interacting protein 6)
- HMGB2 (high mobility group box 2)
- GORASP1 (golgi reassembly stacking protein 1)
